Organism: Gallus gallus
Source: Gene Ontology annotations
Aspect: biological process
Evidence codes: IEA electronic annotation

Genes annotated directly (2):
- CDK5RAP1 (CDK5 regulatory subunit associated protein 1): involved in, IEA
- CDKAL1 (CDK5 regulatory subunit associated protein 1 like 1): involved in, IEA

GO term: tRNA methylthiolation
The addition of a methylthioether group (-SCH3) to a nucleotide in a tRNA molecule.
Identifier: GO:0035600
Parent terms: is a tRNA modification
